# MLKL (mixed lineage kinase domain like pseudokinase)

Organism: Homo sapiens
Source: KEA3, BioGRID 2021 library
Content: binding partners from BioGRID

Interacting proteins (30):
BRD2, SNW1, TRAF2, SP110, TRIM33, GLG1, PITPNA, EFTUD2, PARP16, CECR2, RIPK1, THOC3, ANAPC11, SP100, ZNF281, SRA1, NDUFB7, PSMB1, BRD4, LRCH3, TRIM66, AAR2, ZMYND8, CASP8, RAD18,
S100A10, RIPK3, BRD1, TRIM24, CDK1
